Organism: Caenorhabditis elegans
Source: Gene Ontology annotations
Aspect: molecular function
Evidence codes: IBA biological aspect of ancestor; IEA electronic annotation

Genes annotated directly (1):
- pyc-1: enables, IEA; IBA

GO term: pyruvate carboxylase activity
Catalysis of the reaction: ATP + bicarbonate + pyruvate = ADP + 2 H+ + oxaloacetate + phosphate.
Identifier: GO:0004736
Parent terms: is a ligase activity, forming carbon-carbon bonds
